Organism: Homo sapiens
Source: Gene Ontology annotations
Aspect: biological process
Evidence codes: IEA electronic annotation; ISS sequence or structural similarity

Genes annotated directly (1):
- NR1D1 (nuclear receptor subfamily 1 group D member 1): involved in, ISS; IEA

Further genes annotated to more specific terms (23):
ADA, ADORA1, ADORA2A, ADRB1, CARTPT, CHRNB2, CRH, CSF2, DRD2, FXR1, GHRH, GHRHR, GHRL, HCRTR2, KCNA2, MTNR1B, NLGN1, NMU, NPS, PARP1, PER3, PTGDS, PTGER1

GO term: regulation of circadian sleep/wake cycle
Any process that modulates the frequency, rate or extent of the circadian sleep/wake cycle.
Identifier: GO:0042749
Parent terms: is a regulation of circadian rhythm; is a regulation of behavior
Regulates: regulates circadian sleep/wake cycle
Child terms with annotated genes: regulation of circadian sleep/wake cycle, wakefulness (6); regulation of circadian sleep/wake cycle, sleep (20)
